# eye development

Organism: Homo sapiens
Source: Gene Ontology annotations
Aspect: biological process
Evidence codes: IBA biological aspect of ancestor; IDA direct assay; IEA electronic annotation; IEP expression pattern; IMP mutant phenotype; ISS sequence or structural similarity; TAS traceable author statement

The process whose specific outcome is the progression of the eye over time, from its formation to the mature structure. The eye is the organ of sight.

Genes annotated directly (27):
- ADAMTS18 (ADAM metallopeptidase with thrombospondin type 1 motif 18): involved in, IMP PMID:23818446
- ATF6 (activating transcription factor 6): involved in, IMP PMID:26029869
- BLOC1S3 (biogenesis of lysosomal organelles complex 1 subunit 3): involved in, IMP PMID:16385460
- BMPR1B (bone morphogenetic protein receptor type 1B): involved in, ISS
- CHRDL1 (chordin like 1): involved in, IMP PMID:22284829
- CPAMD8 (C3 and PZP like alpha-2-macroglobulin domain containing 8): involved in, IMP PMID:27839872
- FOXC1 (forkhead box C1): acts upstream of or within, IDA PMID:9792859
- FOXE3 (forkhead box E3): involved in, IMP PMID:27218149
- FREM2 (FRAS1 related extracellular matrix 2): involved in, IMP PMID:29688405; IMP PMID:30802441; IEA
- FZD5 (frizzled class receptor 5): involved in, IMP PMID:26908622
- GDF3 (growth differentiation factor 3): involved in, IMP PMID:19864492
- HIPK1 (homeodomain interacting protein kinase 1): involved in, ISS PMID:20579985
- HIPK2 (homeodomain interacting protein kinase 2): involved in, ISS PMID:20579985
- MAB21L1 (mab-21 like 1): involved in, IMP PMID:27103078; IMP PMID:30487245; IEA
- MAB21L2 (mab-21 like 2): involved in, IMP PMID:24906020; IMP PMID:25719200; IEA
- PAX6 (paired box 6): involved in, TAS PMID:10747901
- RAB18 (RAB18, member RAS oncogene family): involved in, ISS
- RBP4 (retinol binding protein 4): involved in, IMP PMID:10232633; ISS; IEA
- RS1 (retinoschisin 1): involved in, TAS PMID:9326935; IEA
- SALL2 (spalt like transcription factor 2): involved in, IDA PMID:24412933
- SCO2 (synthesis of cytochrome C oxidase 2): involved in, IMP PMID:23643385
- SH3PXD2B (SH3 and PX domains 2B): involved in, IMP PMID:20137777; IEA
- SIX3 (SIX homeobox 3): involved in, IDA PMID:18791198; IBA
- SLC39A5 (solute carrier family 39 member 5): involved in, IMP PMID:24891338
- SMOC1 (SPARC related modular calcium binding 1): involved in, IMP PMID:21194678
- SOX2 (SRY-box transcription factor 2): involved in, IEP PMID:18285410
- TGFB2 (transforming growth factor beta 2): involved in, IDA PMID:15944186

Genes annotated directly: involved in, IBA (10):
- MEIS1 (Meis homeobox 1)
- MEIS2 (Meis homeobox 2)
- MEIS3 (Meis homeobox 3)
- MEIS3P1 (Meis homeobox 3 pseudogene 1)
- MEIS3P2 (Meis homeobox 3 pseudogene 2)
- PBX1 (PBX homeobox 1)
- PBX2 (PBX homeobox 2)
- PBX3 (PBX homeobox 3)
- PBX4 (PBX homeobox 4)
- SIX6 (SIX homeobox 6)

Genes annotated directly: involved in, ISS; IEA (4):
ABCB5, ZDHHC16, SMG9, SIPA1L3

Genes annotated directly: involved in, IEA (6):
- BMP6 (bone morphogenetic protein 6)
- BMP7 (bone morphogenetic protein 7)
- FGF9 (fibroblast growth factor 9)
- PMEL (premelanosome protein)
- PXDN (peroxidasin)
- TYRP1 (tyrosinase related protein 1)

Further genes annotated to more specific terms (200):
NES, PDE6A, DMD, MTNR1B, LENEP, PER2, EFEMP1, C12orf57, CRYGA, SDK2, STAU2, SLC17A8, SOX11, CRB2, ALDH1A3, WNT7A, FLT1, EPHA2, PTPRM, CRYBB2, PROX1, CRYBA1, PROM1, NEUROD4, SDK1,
SMARCA4, RORB, ABI2, TMOD1, ANGPTL7, RP1, RDH13, TTLL5, HDAC1, TDRD7, BBS4, SAXO6, THY1, VEGFA, SGCG, CLDN19, NPHP1, FOS, MED1, PPP2R3A, STRA6, ACTL6A, MYOM2, RAB3GAP1, FZD4,
CLDN3, TSPAN12, NF2, PDGFRA, DSCAM, PDE6B, HDAC2, XRN2, TULP1, KRT12, HES5, WNT5A, FOXN4, CYP1B1, SHROOM2, RP1L1, ATP2B4, SCAPER, PRICKLE1, CRB1, NF1, SNTB1, ATP8A2, PLAAT3, LHX1,
POU4F2, COL5A1, KDM2B, SLC1A1, BSG, NIPBL, PTF1A, TWIST1, DCX, SGCA, MFAP2, SOX8, PDGFRB, NEUROD1, CHD7, TBC1D32, DTNB, OSR2, FBN2, ZHX2, SLC6A3, COL5A2, IFT122, CRYBA4, OLFM3,
CALB1, NRL, DZANK1, TFAP2B, PITX2, PITX3, EFNA5, STAT3, CRYBB3, HSF4, TFAP2A, NRP1, CRYGS, DLL1, NHS, WNT6, BFSP1, SMARCD3, CNGA3, RARG, SERPINF1, SGCB, SAMD11, CEP290, ACVR2B,
OPN5, WNT9B, SGCD, CRYGB, SLC17A6, BMPR2, SAMD7, COL4A1, SSPN, INHBA, MFAP5, SKI, CRYBG3, CYP1A1, WNT2, PSEN1, CASP2, CRYGC, TENM3, WNT5B, WT1, PLAAT1, MYH15, SOX12, TSKU,
NKD1, PHACTR4, CRYBA2, LRP5, ATF4, SOX9, PAX4, CACNA1C, MYO7A, KDM5B, WNT16, WNT2B, TBX2, RPGR, SOX4, GPM6A, MFSD2A, SNTA1, MEGF11, PRSS56, OPN4, ATOH7, CRYBB1, HPCA, PROX2,
CRYGD, PAX2, DTNBP1, MAF, UNC45B, ZNF513, AGTPBP1, FOXL2, FBN1, DRD2, RPE65, USP45, WNT9A, MYOM1, DAG1, WNT7B, LCTL, TOPORS, CRYAA, RD3, FOXF2, CRYGN, TH, ACVRL1, SLC17A7

Identifier: GO:0001654
Parent terms: is a sensory organ development; part of visual system development
Child terms with annotated genes: camera-type eye development (193); eye morphogenesis (95)
